Relations of Homo sapiens MFSD5 in curated interaction databases, through Pathway Commons

MFSD5 interacts with ADGRE2 (IntAct/BioGRID) [PMID 32296183]; AQP6 (IntAct/BioGRID) [PMID 32296183]; ARL6IP1 (IntAct/BioGRID) [PMID 32296183]; AVPR2 (BioGRID) [PMID 33961781]; BEST2 (IntAct/BioGRID) [PMID 32296183]; BLCAP (IntAct/BioGRID) [PMID 32296183]; BSCL2 (BioGRID) [PMID 33961781]; BTNL9 (IntAct/BioGRID) [PMID 32296183]; C2CD2L (IntAct/BioGRID) [PMID 32296183]; CACNG6 (BioGRID) [PMID 33961781]; CBARP (IntAct/BioGRID) [PMID 32296183]; CCL4L1 (IntAct/BioGRID) [PMID 32296183]; CCL4L2 (IntAct/BioGRID) [PMID 32296183]; CCR6 (BioGRID) [PMID 33961781]; CD40 (IntAct/BioGRID) [PMID 32296183]; CD79A (IntAct/BioGRID) [PMID 32296183]; CLDN7 (IntAct/BioGRID) [PMID 32296183]; CLRN1 (IntAct/BioGRID) [PMID 32296183]; CREB3 (IntAct/BioGRID) [PMID 21516116, 31515488]; CREB3L1 (IntAct/BioGRID) [PMID 21516116, 25416956, 32296183]; CYB5B (IntAct/BioGRID) [PMID 32296183]; ERRFI1 (BioGRID) [PMID 20351267]; FFAR2 (IntAct/BioGRID) [PMID 32296183]; FPR2 (IntAct/BioGRID) [PMID 28514442, 33961781]; FXYD3 (IntAct/BioGRID) [PMID 32296183].
MFSD5 interacts with GAPDHS (IntAct/BioGRID) [PMID 28514442, 33961781]; GJA5 (IntAct/BioGRID) [PMID 32296183]; GLP1R (BioGRID) [PMID 23864651]; GOSR2 (IntAct/BioGRID) [PMID 32296183]; GPR101 (IntAct/BioGRID) [PMID 32296183]; GPR152 (IntAct/BioGRID) [PMID 32296183]; GPR17 (BioGRID) [PMID 33961781]; GPR25 (IntAct/BioGRID) [PMID 32296183]; GPR42 (IntAct/BioGRID) [PMID 32296183]; GPX8 (IntAct/BioGRID) [PMID 32296183]; GRPR (IntAct/BioGRID) [PMID 28514442, 33961781]; HSD17B13 (IntAct/BioGRID) [PMID 32296183]; IGFBP5 (IntAct/BioGRID) [PMID 32296183]; IL27RA (IntAct/BioGRID) [PMID 32296183]; KASH5 (IntAct/BioGRID) [PMID 25416956]; LAT (IntAct/BioGRID) [PMID 32296183]; LHFPL5 (IntAct/BioGRID) [PMID 32296183]; LMNA (BioGRID) [PMID 24623722]; LPAR1 (IntAct/BioGRID) [PMID 26186194, 28514442]; MMGT1 (IntAct/BioGRID) [PMID 32296183]; MUC1 (IntAct/BioGRID) [PMID 32296183]; NIPAL1 (BioGRID) [PMID 33961781]; PEX19 (IntAct/BioGRID) [PMID 21988832]; PGRMC2 (IntAct/BioGRID) [PMID 32296183]; PKMYT1 (IntAct/BioGRID) [PMID 32296183].
MFSD5 interacts with PLN (IntAct/BioGRID) [PMID 32296183]; RNF144A (IntAct/BioGRID) [PMID 32296183]; RNF19B (IntAct/BioGRID) [PMID 32296183]; RTP2 (IntAct/BioGRID) [PMID 32296183]; SCN3B (IntAct/BioGRID) [PMID 32296183]; SCN4A (BioGRID) [PMID 33961781]; SEC22B (IntAct/BioGRID) [PMID 32296183]; SHISAL1 (IntAct/BioGRID) [PMID 32296183]; SLC10A6 (IntAct/BioGRID) [PMID 32296183]; SLC18A2 (IntAct/BioGRID) [PMID 32296183]; SLC22A4 (BioGRID) [PMID 33961781]; SLC22A9 (IntAct/BioGRID) [PMID 28514442, 33961781]; SLC39A9 (IntAct/BioGRID) [PMID 32296183]; SPPL2B (IntAct/BioGRID) [PMID 28514442, 33961781]; SSMEM1 (IntAct/BioGRID) [PMID 32296183]; STATH (IntAct/BioGRID) [PMID 32296183]; TACR1 (IntAct/BioGRID) [PMID 28514442, 33961781]; TBXA2R (IntAct/BioGRID) [PMID 32296183]; TGOLN2 (BioGRID) [PMID 35696571]; TIMMDC1 (IntAct/BioGRID) [PMID 32296183]; TMEM128 (IntAct/BioGRID) [PMID 32296183]; TMEM130 (IntAct/BioGRID) [PMID 32296183]; TMEM14B (IntAct/BioGRID) [PMID 32296183]; TMEM179B (IntAct/BioGRID) [PMID 32296183]; TMEM203 (IntAct/BioGRID) [PMID 32296183].
MFSD5 interacts with TMEM237 (IntAct/BioGRID) [PMID 32296183]; TMEM63A (IntAct/BioGRID) [PMID 28514442, 33961781]; TNFRSF1A (IntAct/BioGRID) [PMID 28514442, 33961781]; TOP3B (BioGRID) [PMID 35748872]; UPK1A (IntAct/BioGRID) [PMID 28514442]; VIPR1 (IntAct/BioGRID) [PMID 28514442, 33961781]; XRN1 (BioGRID) [PMID 15231747]; YIPF3 (IntAct/BioGRID) [PMID 28514442, 33961781]; YIPF6 (IntAct/BioGRID) [PMID 32296183].